Compound: S-(-)-skf-38393 hydrochloride
Species: Homo sapiens
Database: Probes & Drugs

Targets (13):
- HSD17B10 (hydroxysteroid 17-beta dehydrogenase 10): biochemical pActivity 5.75
- CHRM1 (cholinergic receptor muscarinic 1): biochemical pActivity 4.62
- HPGD (15-hydroxyprostaglandin dehydrogenase): biochemical pActivity 4.55
- CYP3A4 (cytochrome P450 family 3 subfamily A member 4): biochemical pActivity 4.9
- DRD1 (dopamine receptor D1): biochemical pActivity 4.97
- HIF1A (hypoxia inducible factor 1 subunit alpha): biochemical pActivity 4.9
- THPO (thrombopoietin): biochemical pActivity 4.8
- LEF: biochemical pActivity 4.6
- RORC (RAR related orphan receptor C): biochemical pActivity 4.45
- KDM4E (lysine demethylase 4E): biochemical pActivity 4.85
- MAPT (microtubule associated protein tau): biochemical pActivity 4.75
- FFP: biochemical pActivity 4.1
- NFKB1 (nuclear factor kappa B subunit 1): biochemical pActivity 4.95
